Organism: Homo sapiens
Source: Enrichr library Rare Diseases AutoRIF ARCHS4 Predictions
Set type: genes associated with a disease
Resource: https://amp.pharm.mssm.edu/geneshot/

Genes (200):
ABCD1, ABHD12, ABHD8, ABR, ACAP3, ACP2, AGAP3, AKT1S1, AMDHD2, ANAPC2, ANKRD52, AP1B1, ARFGAP1, ARHGEF10L, ARHGEF11, ARHGEF2, ARL8A, ATN1, ATP13A2, ATP6AP1, ATP6V0C, ATRN, ATXN2L, ATXN7L3, BAG6,
BCL2L2, BTBD2, C1QA, C1QC, CALM3, CAMTA2, CAPG, CAPNS1, CARM1, CCDC71, CD81, CENPB, CEP170B, CHMP4B, CLCN7, CLIP2, CLPTM1, CLSTN3, CNTNAP1, CTIF, CTSA, CTSB, CTSD, CTSZ, CYB5R3,
DAGLA, DCTN1, DLG4, DNAJB2, DNAJC5, DOT1L, DPP7, ENG, EPOP, ERF, FAM20C, FBRS, FBXL19, FBXO41, FCGRT, FTL, GAA, GAK, GAS7, GDI1, GIT1, GNB1, GNB2, GNL1, GRAMD1A,
GRINA, GRN, GSK3A, HCN2, HGS, ICAM1, IGSF8, INF2, ITPK1, KCNAB2, KIAA0930, KLC2, KLF16, LAMP1, LGMN, LMF2, LSS, MAFG, MAN2B1, MAP2K2, MAP3K10, MAP7D1, MAPK8IP3, MAPKAPK2, MGAT1,
MGRN1, MINK1, MMP14, MOGS, MTSS2, MYO9B, NAGLU, NAPA, NCDN, NCOR2, NCS1, NELFB, NINJ1, NOMO1, NOMO2, NUCB1, OGFR, OSGIN1, PCYT2, PDE4A, PDXK, PI4K2A, PI4KA, PIP5K1C, PLD3,
PLEKHM2, PLOD3, PLXND1, PNPLA6, PPARD, PPP1R12C, PPP1R9B, PPP3R1, PPP6R1, PPP6R2, PRKACA, PRNP, PSAP, PTPA, PTPN23, RAB35, RAB5C, RAB7B, REXO1, RIPOR1, RNASE1, RNH1, RP11-295K3.1, RPS6KA4, SBF1,
SCAF1, SDF4, SEMA6B, SEPTIN9, SH3PXD2A, SIRPA, SLC12A4, SLC15A3, SLC16A3, SLC39A13, SLC39A7, SLC4A2, SLC66A2, SORBS3, SPHK1, SPRYD3, SPSB1, SQSTM1, SRC, SREBF2, STAB1, SZRD1, TAOK2, TBC1D9B, TESK1,
TFE3, TICAM1, TLE5, TMBIM1, TMEM184B, TMEM259, TMEM51, TMEM63B, TNIP1, TOLLIP, TOM1, TPCN1, TPP1, TSPAN4, TTYH3, UAP1L1, UBE2M, USF2, VAC14, WBP2, WDR81, XAB2, ZC3H7B, ZDHHC5, ZNF865

Set: Anal sphincter dysplasia
